bronchiectasis with or without elevated sweat chloride 1
Homo sapiens, GenCC gene-disease validity submissions

Identifier: MONDO:0008887

Genes (1):
- SCNN1B (sodium channel epithelial 1 subunit beta): limited (semidominant, Ambry Genetics)
